GO term: pyrimidine nucleobase metabolic process
Species: Danio rerio
Database: Gene Ontology annotations
Description: The chemical reactions and pathways involving pyrimidine nucleobases, 1,3-diazine, organic nitrogenous bases.
Identifier: GO:0006206
Synonyms: pyrimidine base metabolic process; pyrimidine base metabolism
Parent terms: is a nucleobase metabolic process; is a pyrimidine-containing compound metabolic process
Child terms with annotated genes: pyrimidine nucleobase catabolic process (1); pyrimidine nucleobase biosynthetic process (6); thymine metabolic process (1); uracil metabolic process (1)
Aspect: biological process
Evidence codes: IEA electronic annotation

Genes annotated directly (1):
- tymp (thymidine phosphorylase): involved in, IEA

Further genes annotated to more specific terms (7):
cad, cmpk1, cps1, ctps1a, dpyda, dpydb, umps
